GOBP_SPLICEOSOMAL_SNRNP_ASSEMBLY
Mus musculus, MSigDB 2026.2.Mm, GO biological process

spliceosomal snRNP assembly

Exact source: GO:0000387

Members (851):
Cd2bp2, Clns1a, Coil, Ddx20, Gemin2, Gemin4, Gemin5, Gemin6, Gemin7, Gemin8, Gm22004, Gm22005, Gm22013, Gm22019, Gm22021, Gm22031, Gm22044, Gm22045, Gm22055, Gm22056, Gm22057, Gm22060, Gm22061, Gm22062, Gm22063,
Gm22067, Gm22069, Gm22070, Gm22078, Gm22079, Gm22085, Gm22087, Gm22089, Gm22090, Gm22105, Gm22106, Gm22107, Gm22113, Gm22114, Gm22116, Gm22122, Gm22127, Gm22129, Gm22139, Gm22140, Gm22148, Gm22157, Gm22165, Gm22169, Gm22208,
Gm22212, Gm22215, Gm22221, Gm22226, Gm22229, Gm22236, Gm22245, Gm22249, Gm22251, Gm22259, Gm22260, Gm22263, Gm22264, Gm22265, Gm22279, Gm22281, Gm22286, Gm22287, Gm22290, Gm22294, Gm22296, Gm22297, Gm22301, Gm22302, Gm22305,
Gm22306, Gm22307, Gm22308, Gm22321, Gm22333, Gm22335, Gm22336, Gm22345, Gm22351, Gm22359, Gm22364, Gm22365, Gm22378, Gm22381, Gm22392, Gm22418, Gm22421, Gm22443, Gm22444, Gm22446, Gm22448, Gm22450, Gm22452, Gm22454, Gm22458,
Gm22474, Gm22476, Gm22479, Gm22491, Gm22500, Gm22502, Gm22503, Gm22509, Gm22523, Gm22534, Gm22540, Gm22542, Gm22543, Gm22549, Gm22550, Gm22557, Gm22572, Gm22573, Gm22575, Gm22576, Gm22577, Gm22578, Gm22583, Gm22591, Gm22593,
Gm22597, Gm22605, Gm22606, Gm22608, Gm22618, Gm22621, Gm22623, Gm22628, Gm22633, Gm22638, Gm22645, Gm22654, Gm22663, Gm22675, Gm22681, Gm22685, Gm22686, Gm22699, Gm22708, Gm22713, Gm22716, Gm22717, Gm22720, Gm22733, Gm22740,
Gm22746, Gm22747, Gm22749, Gm22753, Gm22764, Gm22766, Gm22769, Gm22779, Gm22783, Gm22805, Gm22808, Gm22818, Gm22827, Gm22828, Gm22829, Gm22845, Gm22880, Gm22883, Gm22885, Gm22886, Gm22887, Gm22911, Gm22929, Gm22935, Gm22950,
Gm22951, Gm22956, Gm22960, Gm22965, Gm22969, Gm22971, Gm22974, Gm22975, Gm22977, Gm22985, Gm22995, Gm22997, Gm23002, Gm23003, Gm23013, Gm23025, Gm23031, Gm23032, Gm23035, Gm23038, Gm23041, Gm23042, Gm23044, Gm23055, Gm23056,
Gm23057, Gm23058, Gm23059, Gm23080, Gm23093, Gm23095, Gm23096, Gm23097, Gm23102, Gm23103, Gm23104, Gm23109, Gm23111, Gm23113, Gm23116, Gm23117, Gm23124, Gm23125, Gm23137, Gm23138, Gm23140, Gm23142, Gm23143, Gm23144, Gm23148,
Gm23151, Gm23167, Gm23169, Gm23185, Gm23186, Gm23191, Gm23194, Gm23196, Gm23199, Gm23203, Gm23205, Gm23207, Gm23210, Gm23214, Gm23216, Gm23219, Gm23226, Gm23229, Gm23231, Gm23241, Gm23242, Gm23244, Gm23247, Gm23248, Gm23258,
Gm23264, Gm23269, Gm23275, Gm23287, Gm23293, Gm23298, Gm23302, Gm23308, Gm23312, Gm23316, Gm23318, Gm23326, Gm23331, Gm23336, Gm23337, Gm23341, Gm23349, Gm23350, Gm23354, Gm23355, Gm23369, Gm23378, Gm23379, Gm23390, Gm23402,
Gm23407, Gm23410, Gm23412, Gm23421, Gm23422, Gm23423, Gm23428, Gm23429, Gm23431, Gm23434, Gm23441, Gm23445, Gm23448, Gm23452, Gm23453, Gm23459, Gm23460, Gm23461, Gm23462, Gm23463, Gm23483, Gm23494, Gm23503, Gm23506, Gm23507,
Gm23515, Gm23516, Gm23520, Gm23523, Gm23535, Gm23538, Gm23545, Gm23567, Gm23570, Gm23573, Gm23579, Gm23585, Gm23610, Gm23614, Gm23622, Gm23623, Gm23625, Gm23627, Gm23629, Gm23641, Gm23645, Gm23648, Gm23649, Gm23655, Gm23656,
Gm23664, Gm23676, Gm23677, Gm23678, Gm23690, Gm23691, Gm23712, Gm23714, Gm23721, Gm23725, Gm23730, Gm23731, Gm23733, Gm23754, Gm23790, Gm23792, Gm23793, Gm23794, Gm23805, Gm23814, Gm23815, Gm23817, Gm23819, Gm23846, Gm23847,
Gm23848, Gm23851, Gm23856, Gm23858, Gm23864, Gm23879, Gm23889, Gm23901, Gm23924, Gm23926, Gm23932, Gm23940, Gm23941, Gm23942, Gm23947, Gm23955, Gm23958, Gm23966, Gm23970, Gm23975, Gm23977, Gm23981, Gm24002, Gm24003, Gm24018,
Gm24035, Gm24042, Gm24043, Gm24086, Gm24097, Gm24099, Gm24116, Gm24121, Gm24126, Gm24128, Gm24129, Gm24131, Gm24141, Gm24142, Gm24144, Gm24149, Gm24150, Gm24162, Gm24164, Gm24168, Gm24178, Gm24182, Gm24185, Gm24198, Gm24202,
Gm24204, Gm24207, Gm24211, Gm24218, Gm24223, Gm24234, Gm24254, Gm24256, Gm24259, Gm24261, Gm24263, Gm24265, Gm24267, Gm24268, Gm24274, Gm24283, Gm24285, Gm24292, Gm24296, Gm24304, Gm24311, Gm24316, Gm24317, Gm24319, Gm24340,
Gm24356, Gm24374, Gm24378, Gm24381, Gm24382, Gm24384, Gm24388, Gm24392, Gm24393, Gm24399, Gm24400, Gm24407, Gm24410, Gm24414, Gm24415, Gm24423, Gm24430, Gm24435, Gm24437, Gm24445, Gm24448, Gm24449, Gm24456, Gm24457, Gm24459,
Gm24461, Gm24464, Gm24465, Gm24468, Gm24481, Gm24490, Gm24491, Gm24492, Gm24499, Gm24502, Gm24504, Gm24508, Gm24517, Gm24521, Gm24522, Gm24527, Gm24535, Gm24536, Gm24537, Gm24538, Gm24546, Gm24552, Gm24565, Gm24569, Gm24582,
Gm24592, Gm24593, Gm24596, Gm24611, Gm24612, Gm24614, Gm24630, Gm24631, Gm24635, Gm24646, Gm24651, Gm24655, Gm24661, Gm24667, Gm24668, Gm24669, Gm24674, Gm24676, Gm24678, Gm24686, Gm24695, Gm24697, Gm24701, Gm24704, Gm24707,
Gm24708, Gm24716, Gm24735, Gm24737, Gm24750, Gm24754, Gm24762, Gm24765, Gm24775, Gm24796, Gm24797, Gm24805, Gm24817, Gm24831, Gm24833, Gm24836, Gm24839, Gm24846, Gm24848, Gm24851, Gm24856, Gm24861, Gm24863, Gm24867, Gm24870,
Gm24871, Gm24875, Gm24878, Gm24887, Gm24892, Gm24897, Gm24901, Gm24905, Gm24917, Gm24919, Gm24921, Gm24922, Gm24925, Gm24927, Gm24928, Gm24940, Gm24947, Gm24965, Gm24968, Gm25006, Gm25008, Gm25014, Gm25020, Gm25023, Gm25024,
Gm25039, Gm25045, Gm25047, Gm25054, Gm25061, Gm25078, Gm25080, Gm25081, Gm25099, Gm25101, Gm25102, Gm25104, Gm25112, Gm25126, Gm25131, Gm25132, Gm25135, Gm25137, Gm25141, Gm25142, Gm25143, Gm25147, Gm25160, Gm25163, Gm25176,
Gm25177, Gm25179, Gm25186, Gm25199, Gm25204, Gm25205, Gm25207, Gm25217, Gm25235, Gm25245, Gm25253, Gm25257, Gm25258, Gm25268, Gm25269, Gm25270, Gm25279, Gm25284, Gm25289, Gm25294, Gm25309, Gm25312, Gm25313, Gm25321, Gm25322,
Gm25323, Gm25326, Gm25327, Gm25328, Gm25332, Gm25335, Gm25337, Gm25338, Gm25354, Gm25362, Gm25364, Gm25380, Gm25384, Gm25390, Gm25401, Gm25412, Gm25414, Gm25416, Gm25425, Gm25431, Gm25450, Gm25453, Gm25457, Gm25464, Gm25473,
Gm25482, Gm25494, Gm25512, Gm25516, Gm25518, Gm25521, Gm25522, Gm25524, Gm25525, Gm25538, Gm25541, Gm25542, Gm25549, Gm25552, Gm25558, Gm25563, Gm25565, Gm25577, Gm25578, Gm25579, Gm25596, Gm25598, Gm25599, Gm25600, Gm25609,
Gm25618, Gm25619, Gm25622, Gm25623, Gm25626, Gm25628, Gm25629, Gm25633, Gm25634, Gm25637, Gm25644, Gm25652, Gm25657, Gm25670, Gm25672, Gm25681, Gm25684, Gm25696, Gm25698, Gm25705, Gm25716, Gm25718, Gm25739, Gm25740, Gm25755,
Gm25768, Gm25781, Gm25784, Gm25792, Gm25793, Gm25794, Gm25797, Gm25798, Gm25799, Gm25801, Gm25805, Gm25806, Gm25810, Gm25811, Gm25812, Gm25814, Gm25815, Gm25819, Gm25827, Gm25828, Gm25834, Gm25851, Gm25867, Gm25873, Gm25875,
Gm25879, Gm25881, Gm25886, Gm25895, Gm25897, Gm25898, Gm25899, Gm25903, Gm25918, Gm25924, Gm25929, Gm25930, Gm25935, Gm25937, Gm25964, Gm25968, Gm25982, Gm25985, Gm25987, Gm25995, Gm26000, Gm26002, Gm26007, Gm26008, Gm26011,
Gm26017, Gm26022, Gm26038, Gm26044, Gm26049, Gm26054, Gm26055, Gm26056, Gm26061, Gm26062, Gm26063, Gm26064, Gm26065, Gm26066, Gm26071, Gm26072, Gm26076, Gm26084, Gm26091, Gm26099, Gm26101, Gm26104, Gm26107, Gm26111, Gm26122,
Gm26125, Gm26127, Gm26128, Gm26129, Gm26131, Gm26133, Gm26138, Gm26139, Gm26143, Gm26159, Gm26164, Gm26166, Gm26176, Gm26177, Gm26178, Gm26180, Gm26181, Gm26187, Gm26189, Gm26203, Gm26204, Gm26206, Gm26207, Gm26214, Gm26226,
Gm26227, Gm26228, Gm26239, Gm26240, Gm26245, Gm26249, Gm26253, Gm26254, Gm26255, Gm26257, Gm26271, Gm26279, Gm26285, Gm26314, Gm26325, Gm26327, Gm26328, Gm26331, Gm26335, Gm26357, Gm26359, Gm26369, Gm26371, Gm26373, Gm26375,
Gm26378, Gm26402, Gm26403, Gm26411, Gm26420, Gm26424, Gm26425, Gm26430, Gm26435, Gm26437, Gm26439, Gm26441, Gm26446, Gm26449, Gm26454, Gm26468, Gm26473, Gm26478, Gm26479, Gm26485, Gm26487, Gm26497, Gm26500, Gm26501, Gm27449,
Lsm2, Lsm4, Prmt5, Prmt7, Prpf19, Prpf3, Prpf31, Prpf4b, Prpf6, Prpf8, Rnu5g, Sart3, Smn1, Snrpb, Snrpc, Snrpd1, Snrpd2, Snrpd3, Snrpe, Snrpf, Snrpg, Strap, Tdrd6, Tssc4, Usp4,
Wdr77
